Organism: Gallus gallus
Source: Gene Ontology annotations
Aspect: biological process
Evidence codes: IEA electronic annotation; ISS sequence or structural similarity

Genes annotated directly (1):
- GNAI1 (G protein subunit alpha i1): involved in, ISS

Genes annotated directly: involved in, IEA (6):
- ADCY3 (adenylate cyclase 3)
- ADCY5 (adenylate cyclase 5)
- ADCY6 (adenylate cyclase 6)
- AHR1A (aryl hydrocarbon receptor 1 alpha)
- CFTR (cystic fibrosis transmembrane conductance regulator)
- SLC5A5 (solute carrier family 5 member 5)

GO term: cellular response to forskolin
Any process that results in a change in state or activity of a cell (in terms of movement, secretion, enzyme production, gene expression, etc.) as a result of a forskolin stimulus.
Identifier: GO:1904322
Parent terms: is a cellular response to lipid; is a cellular response to alcohol; is a cellular response to ketone; is a response to forskolin
